CDK8 (cyclin dependent kinase 8)
Homo sapiens, KEA3, Cheng.PPI library

Content: binding partners compiled by Cheng and colleagues

Interacting proteins (64):
BCL6, BRD4, CCNC, CCNH, CCNT1, CDK9, CDKN2B, CEBPB, CTDP1, EHMT2, HDAC2, KAT2B, MAML1, MED1, MED10, MED12, MED13, MED14, MED15, MED16, MED17, MED19, MED20, MED21, MED22,
MED23, MED24, MED25, MED26, MED28, MED29, MED30, MED31, MED6, MED7, MED8, MED9, MYC, NIPBL, NRIP1, PARP1, POLR2A, RAB3GAP2, SGCG, SMAD1, SMAD3, SMAD5, SMARCA2, SMARCA4, SMARCB1,
SMARCC1, SMARCC2, SMC1A, SMC3, SREBF1, SUZ12, TADA2A, TCEA1, TCF4, THRA, THRAP3, TP53, TRRAP, VHL
